Organism: Homo sapiens
Source: ChEA3 tissue library, breast
Content: genes co-expressed with the factor in samples of this tissue

Co-expressed genes (300):
DLL4, HSPA12B, TIE1, KANK3, CLDN5, AC255361.1, RASIP1, PLVAP, CDH5, CLEC14A, ARHGEF15, ENG, GJA4, CYGB, EGFL7, VWF, HIC1, ADGRA2, ACVRL1, DIPK2B, NOTCH4, ADCY4, LIMS2, SEMA3G, SH2D3C,
GIMAP1-GIMAP5, GIMAP6, PCDH12, ROBO4, RAMP2, AQP1, CD300LG, PALM, SYNPO, NPR1, HSPB6, DCHS1, ADRA2A, MRGPRF, ADGRL4, MEOX1, HSPG2, PDE2A, TEK, PECAM1, SCARF1, SCN4B, CD34, BCL6B, C1QTNF1,
PDGFRB, TMEM204, CD93, NOS3, ANGPTL2, KIF26A, EXOC3L1, ITGA7, C1QTNF5, SOCS3, GIMAP8, AOC3, FES, ZCCHC24, ZBTB47, TNS1, DOCK6, CD248, GPIHBP1, STAB1, ARHGEF40, TNS2, PNMA8B, TCF15, MCAM,
PTPRB, PNPLA2, FLT4, KLF2, AL513122.2, LMOD1, TCN2, ITIH5, PALMD, CYB5R3, LTBP4, EMILIN1, TBKBP1, RAB3IL1, GDF10, ARAP3, COL18A1, GPR146, LRRC32, ADAM33, COL6A2, SPARCL1, COL4A2, PKDCC, C11orf96,
NOTCH3, PLXND1, KDR, ZNF423, SORBS3, MGLL, RASL12, EPAS1, EBF1, DOC2B, LRRC4B, SLIT3, CFD, EHD2, PLPP7, GPR4, FBLN2, PLPP1, GPX3, RASA4B, PEAR1, DPT, HSPB2-C11orf52, COL15A1, CBX7,
LDB2, MFAP4, CD36, SCN4A, RAPGEF3, C2CD4B, COL5A3, ECSCR, RASA4, KANK2, AGPAT2, PLIN4, LRP1, MEOX2, FCGRT, PODN, HYAL2, MOCS1, SERPING1, NUCB1, TMEM37, TNFSF12, FAM43A, ALDH2, ARHGEF17,
CYYR1, DAAM2, LRP3, EMCN, BOK, BTNL9, COL6A1, TNXB, PTH1R, SCRN2, ECM2, SORBS1, SKI, SERPINF1, SHE, AQP7, MXRA8, CALHM2, EML3, TAMALIN, CASKIN2, TRARG1, MYH11, CEBPA, ZDHHC1,
AQP7P1, PALD1, JCAD, CPXM2, ACADS, CTIF, CCL14, LIPE, DTX1, S1PR1, CTD-2135J3.4, ACE, C14orf180, ADAMTS10, CIDEC, TGFB1I1, NES, FLT1, AVPR2, TCF4, PCOLCE, HEYL, HSPB7, VEGFB, GPD1,
ASPNAT, ARHGEF25, CCDC3, SLC29A4, PLEKHO2, EFEMP2, ABHD17A, DGAT2, SHC2, LTBP3, RUNX1T1, GSN, MAP3K6, C1R, OLFM2, MAP3K11, PLAC9, ARHGAP31, HDAC7, NEURL1B, LGI4, SELENON, HOXD9, DEPP1, GDPD5,
LPL, WDR81, MYO1C, A2M, PPP1R12C, ZNF358, SNTA1, IGF2, NFIC, RPS6KA2, H6PD, TECPR1, GPRC5B, RAI2, LZTS2, CCDC69, HDAC5, CNTFR, NFATC4, ECE1, TNN, SCARF2, ADAMTS5, FZD4, ADCY3,
TEF, ACKR1, NDN, CNRIP1, RETSAT, MTMR9LP, ITPKB, PPM1F, PLIN1, HLX, KCTD12, MYL9, SCARA5, THBS4, ZNF219, KCNIP2, GALNT15, VASH1, ZNF865, PCOLCE2, PML, ACACB, KCNJ8, EGR1, MXD4,
GLIS2, C1orf115, FOS, ABTB1, PHLDB1, JAM2, RAB11B, IRAG1, CCDC80, LMCD1, FNDC4, APLNR, ZBTB46, PLEKHM2, APOL3, TMEM119, MCF2L, TACR1, ISLR, ADAMTS2, RP5-1052I5.2, PDZRN3, PTP4A3, FLYWCH1, LAMB2

Transcription factor: SOX18 (SRY-box transcription factor 18)
